Organism: Dictyostelium discoideum
Source: Gene Ontology annotations
Aspect: biological process
Evidence codes: IDA direct assay; IMP mutant phenotype

Genes annotated directly (1):
- ctnA (component of the counting factor complex): acts upstream of or within, IMP PMID:11090633 | involved in, IDA PMID:12070154

Further genes annotated to more specific terms (3):
- frmA (FERM domain-containing protein)
- krsB (MST subfamily kinase)
- rapC (Ras GTPase)

GO term: negative regulation of cell adhesion
Any process that stops, prevents, or reduces the frequency, rate or extent of cell adhesion.
Identifier: GO:0007162
Synonyms: down regulation of cell adhesion; down-regulation of cell adhesion; downregulation of cell adhesion
Parent terms: is a regulation of cell adhesion; is a negative regulation of cellular process
Regulates: negatively regulates cell adhesion
Child terms with annotated genes: negative regulation of cell-substrate adhesion (3); negative regulation of cell-cell adhesion (1)
